Organism: Mus musculus
Source: miEAA, NPInter mature

microRNAs (17):
mmu-miR-136-5p, mmu-miR-142a-3p, mmu-miR-147-3p, mmu-miR-218-5p, mmu-miR-22-3p, mmu-miR-296-5p, mmu-miR-33-5p, mmu-miR-340-5p, mmu-miR-346-5p, mmu-miR-411-3p, mmu-miR-452-3p, mmu-miR-497a-5p, mmu-miR-500-3p, mmu-miR-501-3p, mmu-miR-7002-3p, mmu-miR-7061-3p, mmu-miR-874-3p

microRNA set: NONMMUG006754
